Immotile cilia
Homo sapiens, DisGeNET, all sources

UMLS: C1855672
Class: Finding

Score 0.1 to 0.3 (41):
DNAH5, DRC4, RPGR, SPAG1, OFD1, DNAH11, CCNO, DNAAF11, DNAH1, DNAI1, STK36, NME8, ZMYND10, HYDIN, DNAAF5, CCDC40, ODAD2, DNAAF2, CFAP298, DNAI2, ODAD4, DNAL1, RSPH3, CFAP300, DRC2,
RSPH1, DRC1, ODAD1, LRRC56, ODAD3, DNAAF1, DNAAF6, DNAAF4, RSPH9, GAS2L2, CCDC39, MCIDAS, RSPH4A, DNAAF3, DNAJB13, DNAAF19
